dystonia 28, childhood-onset
Xenopus tropicalis, Alliance of Genome Resources disease annotations

A dystonia characterized by onset of progressive dystonia in the first decade of life resulting in gait upper limbs, neck, and orofacial region difficulties, elongated face with bulbous nose, some have abnormal eye movements and potential delayed motor and/or cognitive development with mild intellectual disability that has material basis in heterozygous mutation in the KMT2B gene on chromosome 19p13.

Identifier: DOID:0060936
Synonyms: DYT28
Parent terms: is a autosomal dominant disease; is a dystonia
Evidence codes: IEA electronic annotation

Associated genes (1):
- kmt2b (lysine methyltransferase 2B): implicated via orthology, IEA based on KMT2B (Hsa)
